GO term: positive regulation of tumor necrosis factor (ligand) superfamily member 11 production
Species: Bos taurus
Database: Gene Ontology annotations
Description: Any process that activates or increases the frequency, rate or extent of tumor necrosis factor (ligand) superfamily member 11 production.
Identifier: GO:2000309
Synonyms: positive regulation of RANKL production; positive regulation of TNFSF11 production
Parent terms: is a positive regulation of tumor necrosis factor superfamily cytokine production; is a regulation of tumor necrosis factor (ligand) superfamily member 11 production
Regulates: positively regulates tumor necrosis factor (ligand) superfamily member 11 production
Aspect: biological process
Evidence codes: IEA electronic annotation

Genes annotated directly (1):
- IFNG (interferon gamma): involved in, IEA
